Phenotype: atherosclerotic lesions
Species: Mus musculus
Database: Mouse Genome Informatics, Mammalian Phenotype annotations of single-gene genotypes
Description: thickening and loss of elasticity of arterial walls, involving plaque-like lipid deposition and thickening of intimal layers within arteries; progresses to narrowing of arterial lumens with fibrosis and calcification resulting in restriction of blood flow
Identifier: MP:0005338
Synonyms: atherosclerosis
Parent terms: is a arteriosclerosis
Child terms with annotated genes: increased susceptibility to atherosclerosis (10)

Genes whose perturbation gives this phenotype (8):
- Apoe (apolipoprotein E): Apoe<tm1Lmh>/Apoe<+> PMID:7840811; Apoe<tm1Unc>/Apoe<tm1Unc> PMID:10666072; Apoe<tm1Bres>/Apoe<tm1Bres> PMID:9294211; 9 more
- Ldlr (low density lipoprotein receptor): Ldlr<tm1Her>/Ldlr<tm1Her> PMID:24935961; Ldlr<tm1Her>/Ldlr<tm1Her> PMID:15665085; Ldlr<tm1Her>/Ldlr<tm1Her> PMID:10712412; 2 more
- Lpo (lactoperoxidase): Lpo<em1Zlu>/Lpo<em1Zlu> PMID:34127712
- Mpo (myeloperoxidase): Mpo<tm1Lus>/Mpo<tm1Lus> PMID:11181641; Mpo<tm1Lus>/Mpo<tm1Lus> PMID:15911707
- Nos2 (nitric oxide synthase 2, inducible): Nos2<tm1Mrl>/Nos2<tm1Mrl> PMID:11369002
- Rora (RAR-related orphan receptor alpha): Rora<sg>/Rora<sg> PMID:9851961
- Shc1 (src homology 2 domain-containing transforming protein C1): Shc1<tm1Pgp>/Shc1<tm1Pgp> PMID:12571362
- Tlr4 (toll-like receptor 4): Tlr4<Lps-d>/Tlr4<Lps-d> PMID:14699006

Further genes annotated to more specific terms (7):
Pon2, Pon1, Hps1, Scarb1, Pon3, Tnfsf4, Klf15
